Organism: Danio rerio
Source: Gene Ontology annotations
Aspect: biological process
Evidence codes: IGI genetic interaction; IMP mutant phenotype

Genes annotated directly (3):
- dcc (DCC netrin 1 receptor): acts upstream of or within, IGI with ZFIN:ZDB-MRPHLNO-060810-1, ZFIN:ZDB-MRPHLNO-070328-5 PMID:22457493; IGI with ZFIN:ZDB-MRPHLNO-070328-5, ZFIN:ZDB-MRPHLNO-070328-6 PMID:22457493; IMP PMID:22457493; IGI with nrp1a PMID:26732841; 1 more
- npr1b (natriuretic peptide receptor 1b): acts upstream of or within, IMP PMID:26732841
- sema3d (sema domain, immunoglobulin domain (Ig), short basic domain, secreted, (semaphorin) 3D): acts upstream of or within, IGI with nrp2b PMID:26732841; IMP PMID:26732841

GO term: olfactory bulb axon guidance
The process in which the migration of an axon growth cone of a neuron in the olfactory bulb is directed to its target in the brain in response to a combination of attractive and repulsive cues.
Identifier: GO:0071678
Synonyms: olfactory bulb axon pathfinding
Parent terms: is a axon guidance
